Gene list: kynurenine metabolic process (GO:0070189)
Species: Caenorhabditis elegans
Database: WormEnrichr library Coexpression Predicted GO Biological Process 2018
Set type: genes predicted for the term from their co-expression with genes already linked to it

Genes (185):
maoc-1, cdf-2, C45E5.1, F35C8.5, C27A7.5, R09F10.1, cpz-2, F07A11.5, dhp-1, pgp-3, slc-36.2, ftn-2, aman-3, dcar-1, pah-1, cysl-2, hacl-1, sptl-1, dao-3, hgo-1, C04E12.4, lfe-2, cysl-1, C26C6.9, kin-16,
R102.4, acl-7, acs-1, aagr-1, prx-5, cdr-1, prdh-1, amt-4, slc-9B.2, glna-1, grd-3, zipt-2.1, prx-1, csq-1, hrg-7, apy-1, Y105C5A.24, AC3.5, vglu-3, bre-1, haao-1, glna-2, cyp-34A8, catp-7, aagr-2,
pgp-11, hpd-1, nhr-8, pgm-1, ets-4, gpx-5, abhd-3.2, R08F11.1, gst-42, fat-6, spl-1, rhr-1, sgk-1, pmt-2, gpd-3, cbl-1, cbs-1, K07E3.4, cdr-2, F32H5.1, F35F10.1, mecr-2, gstk-1, C17C3.1, got-1.2,
C26B9.5, pcp-2, strt-10, zipt-13, adt-2, B0303.11, nhr-80, R11F4.1, prx-13, upb-1, fbp-1, cln-3.1, cnnm-2, F19C7.4, cyp-33E3, asp-4, aqp-4, pck-2, nspg-6, daf-22, ech-5, plpp-1.2, prx-6, gst-10, dhs-28,
C55A6.7, swt-3, nrf-5, tmem-135, bas-1, gpd-2, srdh-1, elo-6, ugt-23, vha-6, ZK550.6, pcp-1, F56F10.1, gsnl-1, sulp-8, Y38F2AR.12, pbo-4, dhcr-24, vha-20, gas-1, catp-5, kin-15, txt-11, ctsa-4.1, K12H4.7,
ctsa-1.1, ech-8, srp-6, hrg-1, acox-1.4, dhs-21, tap-1, gba-4, gba-3, inx-16, C14H10.3, gba-1, ttm-5, pyk-2, lipl-5, C01B10.3, ctl-2, haf-4, qdpr-1, ctl-1, ctsa-1.2, F11F1.1, smp-2, R07E3.1, oatr-1,
mrp-3, tdo-2, gob-1, R07E3.4, kynu-1, cpz-1, ctsa-2, mans-2, ttm-2, acox-1.6, F09E5.3, gcp-2.1, itr-1, nhx-3, nekl-2, dpyd-1, cyp-33C9, C31H2.4, cth-2, cyp-33E2, K08D8.5, dif-1, nhr-69, gta-1, W02B12.1,
pcp-3, C17B7.5, fce-1, aex-1, cyp-33E1, ldp-1, elo-5, bckd-1B, kmo-1, Y7A5A.1
